Organism: Danio rerio
Source: Gene Ontology annotations
Aspect: cellular component
Evidence codes: IBA biological aspect of ancestor

Genes annotated directly (1):
- penka (proenkephalin a): is active in, IBA

GO term: neuronal dense core vesicle lumen
The volume enclosed by a neuronal dense core vesicle membrane.
Identifier: GO:0099013
Parent terms: is a dense core granule lumen; part of neuronal dense core vesicle
